Gene list: carcinoma, non-small-cell lung
Species: Homo sapiens
Database: Harmonizome dataset GAD Gene-Disease Associations
Set type: disease
Association: gene-disease associations curated from genetic association studies
Measurement: genetic association by data aggregation from genome-wide association and other genetic association studies

Genes (15):
EGF, TGFBR2, DPYD, LAMA1, EIF4E2, PIEZO2, CMKLR1, PRDX4, EGFR, TNFAIP2, XXYLT1, DSCAM, BCL2, XPC, GSTA4
